Organism: Xenopus laevis
Source: Gene Ontology annotations
Aspect: molecular function
Evidence codes: IEA electronic annotation

Genes annotated directly (1):
- eif2ak4.L: enables, IEA

GO term: eukaryotic translation initiation factor 2alpha kinase activity
Catalysis of the reaction: ATP + [eukaryotic translation initiation factor 2 alpha subunit] = ADP + [eukaryotic translation initiation factor 2 alpha subunit] phosphate.
Identifier: GO:0004694
Parent terms: is a protein serine/threonine kinase activity
